apical constriction
Rattus norvegicus, Gene Ontology annotations

The actin-mediated process that results in the contraction of the apical end of a polarized columnar epithelial cell.

Identifier: GO:0003383
Parent terms: is a actin-mediated cell contraction; part of epithelial cell morphogenesis
Aspect: biological process
Evidence codes: IEA electronic annotation; ISO sequence orthology; ISS sequence or structural similarity

Genes annotated directly (2):
- Luzp1 (leucine zipper protein 1): involved in, ISS; ISO
- Ccdc88c (coiled-coil and HOOK domain protein 88C): involved in, IEA; ISO

Genes annotated directly: acts upstream of or within, ISO (4):
Epb41l5, Frmd6, Pard3, Rock1
